GO term: regulation of mitotic sister chromatid separation
Species: Homo sapiens
Database: Gene Ontology annotations
Description: Any process that modulates the frequency, rate or extent of mitotic sister chromatid separation. Mitotic sister chromatid separation is the process in which sister chromatids are physically detached from each other during mitosis.
Identifier: GO:0010965
Parent terms: is a regulation of chromosome separation
Regulates: regulates mitotic sister chromatid separation
Child terms with annotated genes: regulation of mitotic cell cycle spindle assembly checkpoint (33); positive regulation of mitotic sister chromatid separation (22); negative regulation of mitotic sister chromatid separation (32)
Aspect: biological process
Evidence codes: IMP mutant phenotype

Genes annotated directly (1):
- TPR (translocated promoter region, nuclear basket protein): involved in, IMP PMID:20133940

Further genes annotated to more specific terms (69):
XRCC3, MAD1L1, ZW10, SPDL1, IK, BIRC5, ANAPC7, LCMT1, KLHL22, CCNB1, DYNLRB1, APC, RB1, MAD2L1, CDK5RAP2, SPC25, BUB1B, GEN1, CDC23, DUSP1, SPC24, CDCA8, DYNLL2, DYNC1H1, FBXO5,
DYNLT1, ANAPC15, CENPF, ZWILCH, USP44, PRP4K, ZWINT, ESPL1, CDC16, PRAP1, MAD2L1BP, AURKB, DLGAP5, AURKC, HASPIN, DYNC1I2, BUB3, ANAPC11, SKA1, NUF2, TRIP13, TTK, PLK1, BUB1, SKA3,
DYNC1I1, DYNLRB2, NDC80, CDC20, ATM, ZNF207, KNL1, MAD2L2, RAD21, INCENP, UBE2C, TEX14, DYNC1LI1, DYNLT3, NSMCE2, KNTC1, CUL3, DYNLL1, ANAPC5
